mitochondrial fragmentation involved in apoptotic process
Homo sapiens, miEAA, miRPathDB GO Biological process mature

microRNAs (1):
- hsa-miR-145-5p
